Organism: Danio rerio
Source: Alliance of Genome Resources disease annotations
Evidence codes: IEA electronic annotation

Associated genes (22):
- grin2ca (glutamate receptor, ionotropic, N-methyl D-aspartate 2Ca): implicated via orthology, IEA based on Nmdar2 (Dme)
- grin2ba (glutamate ionotropic receptor NMDA type subunit 2B a): implicated via orthology, IEA based on Nmdar2 (Dme)
- idh3g (isocitrate dehydrogenase (NAD(+)) 3 non-catalytic subunit gamma): implicated via orthology, IEA based on Idh3g (Dme)
- slc17a6b (solute carrier family 17 member 6b): implicated via orthology, IEA based on VGlut1 (Dme)
- grin2bb (glutamate ionotropic receptor NMDA type subunit 2B b): implicated via orthology, IEA based on Nmdar2 (Dme)
- slc17a8 (solute carrier family 17 member 8): implicated via orthology, IEA based on VGlut1 (Dme)
- slc17a7a (solute carrier family 17 member 7a): implicated via orthology, IEA based on VGlut1 (Dme)
- grin2da (glutamate ionotropic receptor NMDA type subunit 2D a): implicated via orthology, IEA based on Nmdar2 (Dme)
- glra4b (glycine receptor, alpha 4b): implicated via orthology, IEA based on GluClα (Dme)
- glrba (glycine receptor, beta a): implicated via orthology, IEA based on GluClα (Dme)
- glrbb (glycine receptor, beta b): implicated via orthology, IEA based on GluClα (Dme)
- grin2cb (glutamate ionotropic receptor NMDA type subunit 2C b): implicated via orthology, IEA based on Nmdar2 (Dme)
- rogdi (rogdi atypical leucine zipper): implicated via orthology, IEA based on RAV2 (Sce), ROGDI (Hsa), Rogdi (Mmu)
- slc17a6a (solute carrier family 17 member 6a): implicated via orthology, IEA based on VGlut1 (Dme)
- glra1 (glycine receptor, alpha 1): implicated via orthology, IEA based on GluClα (Dme)
- grin2aa (glutamate ionotropic receptor NMDA type subunit 2A a): implicated via orthology, IEA based on Nmdar2 (Dme)
- grin1a (glutamate ionotropic receptor NMDA type subunit 1a): implicated via orthology, IEA based on Nmdar1 (Dme)
- slc13a2 (solute carrier family 13 member 2): implicated via orthology, IEA based on Indy (Dme)
- slc17a7b (solute carrier family 17 member 7b): implicated via orthology, IEA based on VGlut1 (Dme)
- glra2 (glycine receptor, alpha 2): implicated via orthology, IEA based on GluClα (Dme)
- glra3 (glycine receptor, alpha 3): implicated via orthology, IEA based on GluClα (Dme)
- grin2ab (glutamate ionotropic receptor NMDA type subunit 2A b): implicated via orthology, IEA based on Nmdar2 (Dme)

Disease: Kohlschutter-Tonz syndrome
A syndrome characterized by severe global developmental delay, early-onset intractable seizures, spasticity, and amelogenesis imperfecta that has material basis in homozygous or compound heterozygous mutation in ROGDI on chromosome 16p13.3.
Identifier: DOID:0111668
Synonyms: amelocerebrohypohidrotic syndrome; epilepsy and yellow teeth; epilepsy-dementia-amelogenesis imperfecta; epilepsy-dementia-amelogenesis imperfecta syndrome; epilepsy, dementia, and amelogenesis imperfecta; Kohlschutter's syndrome
Parent terms: is a autosomal recessive disease; is a dementia; is a epilepsy; is a amelogenesis imperfecta; is a syndrome
